Organism: Homo sapiens
Source: miEAA, GO Annotations indirect mature

microRNAs (226):
hsa-miR-450a-1-3p, hsa-miR-18a-5p, hsa-miR-640, hsa-miR-216b-5p, hsa-miR-6506-5p, hsa-miR-4740-3p, hsa-miR-6741-5p, hsa-miR-16-5p, hsa-miR-6769b-5p, hsa-miR-4252, hsa-miR-4722-3p, hsa-miR-6776-5p, hsa-miR-6893-5p, hsa-miR-665, hsa-miR-6805-3p, hsa-miR-8063, hsa-miR-5571-5p, hsa-miR-4735-3p, hsa-miR-6787-3p, hsa-miR-101-3p, hsa-miR-4728-5p, hsa-miR-6780a-5p, hsa-miR-6748-3p, hsa-miR-6822-3p, hsa-miR-195-5p,
hsa-miR-196a-3p, hsa-miR-5691, hsa-miR-4644, hsa-miR-1224-3p, hsa-miR-6765-5p, hsa-miR-548t-5p, hsa-miR-26a-5p, hsa-miR-7110-3p, hsa-miR-4427, hsa-miR-1292-3p, hsa-miR-6788-5p, hsa-miR-4421, hsa-miR-3652, hsa-miR-6745, hsa-miR-4279, hsa-miR-1304-5p, hsa-miR-30b-3p, hsa-miR-215-5p, hsa-miR-5697, hsa-miR-6734-3p, hsa-miR-760, hsa-miR-5690, hsa-miR-940, hsa-miR-4680-3p, hsa-miR-6864-3p,
hsa-miR-98-5p, hsa-miR-8057, hsa-miR-6883-5p, hsa-miR-192-5p, hsa-miR-3140-3p, hsa-miR-4465, hsa-miR-107, hsa-miR-3064-5p, hsa-miR-6513-5p, hsa-miR-99a-5p, hsa-miR-6769a-5p, hsa-miR-6856-5p, hsa-miR-1343-3p, hsa-miR-7703, hsa-miR-3918, hsa-miR-20b-3p, hsa-miR-1267, hsa-miR-8055, hsa-miR-548az-5p, hsa-miR-623, hsa-miR-6790-3p, hsa-miR-30c-2-3p, hsa-miR-6746-5p, hsa-miR-595, hsa-miR-4483,
hsa-miR-30c-1-3p, hsa-miR-485-5p, hsa-miR-4699-3p, hsa-miR-4430, hsa-miR-8073, hsa-miR-6513-3p, hsa-miR-4438, hsa-miR-424-5p, hsa-miR-766-3p, hsa-miR-383-3p, hsa-miR-6748-5p, hsa-miR-1827, hsa-miR-6756-5p, hsa-miR-7106-5p, hsa-miR-363-5p, hsa-miR-5006-3p, hsa-miR-4433a-3p, hsa-miR-15a-5p, hsa-miR-4257, hsa-miR-204-5p, hsa-miR-3689b-3p, hsa-miR-103a-3p, hsa-let-7b-5p, hsa-miR-7160-5p, hsa-miR-498-5p,
hsa-miR-744-3p, hsa-miR-331-3p, hsa-miR-6512-3p, hsa-miR-211-5p, hsa-miR-3128, hsa-miR-6086, hsa-miR-202-3p, hsa-miR-5589-5p, hsa-miR-183-3p, hsa-miR-3159, hsa-miR-4756-3p, hsa-miR-23b-5p, hsa-miR-4722-5p, hsa-miR-3919, hsa-miR-4649-3p, hsa-miR-129-5p, hsa-miR-2467-3p, hsa-miR-4524a-3p, hsa-miR-3127-5p, hsa-miR-4505, hsa-miR-4761-5p, hsa-miR-4799-5p, hsa-miR-619-5p, hsa-miR-6838-5p, hsa-miR-149-3p,
hsa-miR-1273h-5p, hsa-miR-6821-3p, hsa-miR-4310, hsa-miR-6504-5p, hsa-miR-4755-5p, hsa-miR-5699-3p, hsa-miR-562, hsa-miR-1293, hsa-miR-18b-5p, hsa-miR-5089-5p, hsa-miR-6778-3p, hsa-miR-497-5p, hsa-miR-15b-5p, hsa-miR-4768-3p, hsa-miR-6808-5p, hsa-miR-4665-3p, hsa-miR-7977, hsa-miR-6766-5p, hsa-miR-3194-3p, hsa-miR-6727-3p, hsa-miR-34b-3p, hsa-miR-1226-3p, hsa-miR-6888-5p, hsa-miR-6785-5p, hsa-miR-3689a-3p,
hsa-miR-6817-3p, hsa-miR-1976, hsa-miR-5787, hsa-miR-4698, hsa-miR-939-3p, hsa-miR-6873-3p, hsa-miR-508-5p, hsa-let-7c-5p, hsa-miR-655-5p, hsa-miR-6720-5p, hsa-miR-4753-3p, hsa-miR-4793-3p, hsa-miR-23a-5p, hsa-miR-550b-3p, hsa-miR-7157-5p, hsa-miR-675-5p, hsa-miR-3120-5p, hsa-miR-6799-5p, hsa-miR-26b-5p, hsa-miR-6504-3p, hsa-miR-3135b, hsa-miR-586, hsa-miR-6771-5p, hsa-miR-1297, hsa-miR-3165,
hsa-miR-6779-5p, hsa-miR-24-3p, hsa-miR-377-5p, hsa-miR-3672, hsa-miR-138-1-3p, hsa-miR-4486, hsa-miR-367-5p, hsa-miR-6849-3p, hsa-miR-185-5p, hsa-miR-150-5p, hsa-miR-5187-3p, hsa-miR-6884-5p, hsa-miR-6814-5p, hsa-miR-6758-5p, hsa-miR-6501-5p, hsa-miR-4306, hsa-miR-5000-5p, hsa-miR-4284, hsa-miR-4423-5p, hsa-miR-4650-5p, hsa-miR-3913-5p, hsa-miR-8062, hsa-miR-4733-3p, hsa-miR-3689c, hsa-miR-6747-3p,
hsa-miR-221-5p, hsa-miR-4478, hsa-miR-3122, hsa-miR-6742-3p, hsa-miR-4746-3p, hsa-miR-1245a, hsa-miR-216a-5p, hsa-miR-1908-3p, hsa-miR-7151-3p, hsa-miR-4466, hsa-miR-3614-5p, hsa-miR-6500-3p, hsa-miR-922, hsa-miR-124-3p, hsa-miR-3929, hsa-miR-6842-3p, hsa-miR-5693, hsa-miR-4700-3p, hsa-miR-8079, hsa-miR-887-5p, hsa-miR-130b-5p, hsa-miR-7112-3p, hsa-miR-6852-5p, hsa-miR-6885-3p, hsa-miR-6783-3p,
hsa-miR-34c-3p

microRNA set: methylation (GO:0032259)
